# heparin binding

Organism: Xenopus laevis
Source: Gene Ontology annotations
Aspect: molecular function
Evidence codes: IEA electronic annotation; ISS sequence or structural similarity

Binding to heparin, a member of a group of glycosaminoglycans found mainly as an intracellular component of mast cells and which consist predominantly of alternating alpha-(1->4)-linked D-galactose and N-acetyl-D-glucosamine-6-sulfate residues.

Genes annotated directly (1):
- mdk.L (midkine L homeolog): enables, ISS; IEA

Genes annotated directly: enables, ISS (6):
- chrd.S (chordin, gene 1 S homeolog)
- fgf1.L (fibroblast growth factor 1 L homeolog)
- mdk.S (midkine S homeolog)
- ndnf.L (neuron-derived neurotrophic factor L homeolog)
- ptn.L (pleiotrophin L homeolog)
- ptn.S (pleiotrophin S homeolog)

Genes annotated directly: enables, IEA (15):
aplp1.L, aplp1.S, aplp2.L, aplp2.S, app.L, app.S, lipi.L, lipi.S, lpl.S, lrpap1.L, thbs3.L, thbs3.S, vegfa.L, vegfa.S, vegfb.L

Identifier: GO:0008201
Parent terms: is a glycosaminoglycan binding; is a sulfur compound binding
